GO term: plasma membrane organization
Species: Saccharomyces cerevisiae S288C
Database: Gene Ontology annotations
Description: A process that is carried out at the cellular level which results in the assembly, arrangement of constituent parts, or disassembly of the plasma membrane.
Identifier: GO:0007009
Synonyms: plasma membrane organisation
Parent terms: is a membrane organization; part of endomembrane system organization
Child terms with annotated genes: plasma membrane repair (1); plasma membrane phospholipid scrambling (5); regulation of plasma membrane sterol distribution (1); plasma membrane tubulation (3)
Aspect: biological process
Evidence codes: IBA biological aspect of ancestor; IMP mutant phenotype

Genes annotated directly (5):
- VPS8 (CORVET complex membrane-binding subunit VPS8): involved in, IMP PMID:39002672
- HSP12 (lipid-binding protein HSP12): involved in, IMP PMID:20797624; IBA
- NCE102 (Nce102p): involved in, IMP PMID:19564405
- VPS3 (CORVET complex subunit VPS3): involved in, IMP PMID:39002672
- HOR7 (Hor7p): involved in, IMP PMID:15208314

Further genes annotated to more specific terms (10):
ANY1, RVS161, ATG9, AIM25, MVP1, ARV1, POR1, RVS167, VPS4, IST2
